# D2 Medium spiny neuron(D2 MSN), Nucleus accumbens

Organism: Mus musculus
Source: CellMarker 2.0
Tissue: Nucleus accumbens
Condition: normal

Marker genes (1):
- Drd2 (dopamine receptor D2): experiment (PMID 34663959)

Papers: Decoding molecular and cellular heterogeneity of mouse nucleus accumbens. Nature neuroscience 2021 (PMID 34663959)
